Organism: Mus musculus
Source: miEAA, GO Annotations indirect mature

microRNAs (4):
mmu-miR-200b-3p, mmu-miR-200c-3p, mmu-miR-323-3p, mmu-miR-7b-5p

microRNA set: regulation of adaxial/abaxial pattern formation (GO:2000011)
